Organism: Homo sapiens
Source: Harmonizome dataset Rummagene Transcription Factor Associations 2026
Set type: transcription factor
Association: gene-transcription factor associations from automated text-mining of biomedical literature
Measurement: association by text-mining

Genes (22):
CCL2, CD86, COL12A1, COL14A1, COL1A1, COL1A2, COL24A1, COL3A1, COL5A1, COL5A2, COL5A3, COL6A1, COL6A2, COL6A3, FN1, LOX, MMP14, MMP16, MMP2, MMP9, TGFB1, TNF

Gene list: PMC12165808-jci-135-190577-s207.pdf-10-HIF1A_HIF1A
Study: PMC12165808
